Organism: Homo sapiens
Source: TFLink, small-scale evidence (part 2 of 3)

Targets, continued:
- FOXA1: chromatin immunoprecipitation assay, inferred by curator [GTRD, ReMap, TRED, TRRUST]; PMID 29126285, 27924024, 12750453, 17202159, 29087512
- FXYD3: chromatin immunoprecipitation array, chromatin immunoprecipitation assay, inferred by curator [DoRothEA, GTRD, HTRI, IntAct_via_DoRothEA, ReMap]; PMID 17721441, 20610535, 24234451, 29126285, 31340985, 23518348 and 2 more
- FZR1: chromatin immunoprecipitation assay, inferred by curator [GTRD, ReMap, TRRUST]; PMID 29087512, 29126285, 27924024, 18794357
- GADD45A: chromatin immunoprecipitation array, chromatin immunoprecipitation assay, inferred by curator [GTRD, HTRI, ReMap, TRED]; PMID 29126285, 20610535, 27924024, 17202159, 22900683
- GADD45B: chromatin immunoprecipitation assay, inferred by curator [GTRD, ReMap, TRED]; PMID 29126285, 27924024, 17202159
- GADD45G: chromatin immunoprecipitation assay, inferred by curator [GTRD, ReMap, TRED]; PMID 29126285, 27924024, 17202159
- GATA3: chromatin immunoprecipitation assay, inferred by curator [GTRD, ReMap, TRED]; PMID 29126285, 27924024, 17202159
- GATD3: inferred by curator [TRED]; PMID 17202159
- GCK: chromatin immunoprecipitation array, chromatin immunoprecipitation assay, inferred by curator [GTRD, HTRI, TRED]; PMID 17202159, 27924024, 22900683, 20610535
- GLRX: chromatin immunoprecipitation array, chromatin immunoprecipitation assay, inferred by curator [DoRothEA, GTRD, HTRI, ReMap]; PMID 17721441, 20610535, 29126285, 31340985, 27924024, 22900683
- GNL1 (G protein nucleolar 1): chromatin immunoprecipitation assay, inferred by curator [DoRothEA, GTRD]; PMID 31340985, 17721441, 27924024
- GNMT: chromatin immunoprecipitation assay, inferred by curator [GTRD, ReMap, TRRUST]; PMID 23997240, 29087512, 29126285, 27924024
- GOT1: chromatin immunoprecipitation array, chromatin immunoprecipitation assay, inferred by curator [GTRD, HTRI, ReMap, TRED]; PMID 29126285, 20610535, 27924024, 17202159, 22900683
- GRB10: chromatin immunoprecipitation array, chromatin immunoprecipitation assay, inferred by curator [DoRothEA, GTRD, HTRI, ReMap]; PMID 29126285, 20610535, 31340985, 27924024, 24931201, 22900683
- GREB1: chromatin immunoprecipitation assay, inferred by curator [GTRD, ReMap, TRRUST]; PMID 27924024, 29087512, 29126285, 16496412
- GSTP1: chromatin immunoprecipitation assay, inferred by curator [GTRD, ReMap, TRED]; PMID 29126285, 27924024, 17202159
- GSTT2: inferred by curator [TFactS_via_DoRothea]; PMID 17553165, 22761861
- GTF2F1: chromatin immunoprecipitation assay, inferred by curator [GTRD, ReMap, TRED, TRRUST]; PMID 29126285, 9238003, 27924024, 17202159, 29087512
- H2BC21: chromatin immunoprecipitation assay, inferred by curator [DoRothEA, GTRD, ReMap]; PMID 31340985, 29126285, 17721441, 27924024
- H3-3A;H3-3B: chromatin immunoprecipitation array, chromatin immunoprecipitation assay, inferred by curator [GTRD, HTRI, ReMap, TRED]; PMID 29126285, 20610535, 27924024, 17202159, 22900683
- HES1: chromatin immunoprecipitation assay, inferred by curator [DoRothEA, GTRD, ReMap, TRED]; PMID 29126285, 17721441, 31340985, 27924024, 17202159
- HIGD1A: chromatin immunoprecipitation array, chromatin immunoprecipitation assay, inferred by curator [GTRD, HTRI, ReMap, TFactS_via_DoRothea]; PMID 29126285, 20610535, 11867260, 22761861, 27924024, 22900683
- HK2: chromatin immunoprecipitation array, chromatin immunoprecipitation assay, inferred by curator [DoRothEA, GTRD, HTRI, ReMap]; PMID 29126285, 20610535, 31340985, 27924024, 24931201, 22900683
- HLA-E (major histocompatibility complex, class I, E): inferred by curator [DoRothEA]; PMID 31340985, 17721441
- HMGCS1 (3-hydroxy-3-methylglutaryl-CoA synthase 1): chromatin immunoprecipitation assay, inferred by curator [GTRD, ReMap, TRED]; PMID 29126285, 27924024, 17202159
- HMGCS2: chromatin immunoprecipitation assay, inferred by curator [GTRD, ReMap, TRED]; PMID 29126285, 27924024, 17202159
- HMMR: chromatin immunoprecipitation array, chromatin immunoprecipitation assay, inferred by curator [GTRD, HTRI, ReMap, TRRUST]; PMID 29126285, 20610535, 18174258, 27924024, 29087512, 22900683
- HMOX1: chromatin immunoprecipitation array, chromatin immunoprecipitation assay, inferred by curator [GTRD, HTRI, ReMap, TRRUST]; PMID 29126285, 20610535, 11965035, 27924024, 29087512, 22900683
- HNF1A: chromatin immunoprecipitation assay, inferred by curator [GTRD, ReMap, TRED]; PMID 29126285, 27924024, 17202159
- HNF1B: chromatin immunoprecipitation assay, inferred by curator [GTRD, TRED]; PMID 27924024, 17202159
- HNRNPA1 (heterogeneous nuclear ribonucleoprotein A1): chromatin immunoprecipitation array, chromatin immunoprecipitation assay, inferred by curator [DoRothEA, GTRD, HTRI, ReMap]; PMID 17721441, 20610535, 29126285, 31340985, 27924024, 22900683
- HOXA1: chromatin immunoprecipitation assay, inferred by curator [GTRD, ReMap, TRED]; PMID 29126285, 27924024, 17202159
- HOXA4 (homeobox A4): chromatin immunoprecipitation assay, inferred by curator [GTRD, ReMap, TRED]; PMID 29126285, 27924024, 17202159
- HOXA7: chromatin immunoprecipitation assay, inferred by curator [GTRD, TRED]; PMID 27924024, 17202159
- HOXB4: chromatin immunoprecipitation assay, inferred by curator [ReMap, TRED]; PMID 29126285, 17202159
- HOXC8: chromatin immunoprecipitation array, chromatin immunoprecipitation assay, inferred by curator [GTRD, HTRI, ReMap, TRED]; PMID 29126285, 20610535, 27924024, 17202159, 22900683
- HOXD4: chromatin immunoprecipitation assay, inferred by curator [ReMap, TRED]; PMID 29126285, 17202159
- HSD11B1: chromatin immunoprecipitation assay, inferred by curator [GTRD, ReMap, TRED]; PMID 29126285, 27924024, 17202159
- HSD17B1: chromatin immunoprecipitation assay, inferred by curator [GTRD, ReMap, TRED]; PMID 29126285, 27924024, 17202159
- HSD17B11 (hydroxysteroid 17-beta dehydrogenase 11): chromatin immunoprecipitation array, chromatin immunoprecipitation assay, inferred by curator [DoRothEA, GTRD, HTRI, ReMap]; PMID 17721441, 20610535, 29126285, 31340985, 27924024, 22900683
- HSP90AA1: chromatin immunoprecipitation assay, inferred by curator [GTRD, ReMap, TFactS_via_DoRothea]; PMID 22761861, 29126285, 27924024, 11867260
- IBSP: chromatin immunoprecipitation array, chromatin immunoprecipitation assay, inferred by curator [GTRD, HTRI, TRED]; PMID 17202159, 27924024, 22900683, 20610535
- ICAM1: chromatin immunoprecipitation assay, inferred by curator [GTRD, ReMap, TRED]; PMID 29126285, 27924024, 17202159
- IFI16: chromatin immunoprecipitation array, chromatin immunoprecipitation assay, inferred by curator [GTRD, HTRI, ReMap, TRRUST]; PMID 16494870, 29126285, 20610535, 27924024, 29087512, 22900683
- IFI35: chromatin immunoprecipitation assay, inferred by curator [DoRothEA, GTRD, ReMap]; PMID 31340985, 29126285, 17721441, 27924024
- IFNAR1: chromatin immunoprecipitation array, chromatin immunoprecipitation assay, inferred by curator [GTRD, HTRI, ReMap, TRED]; PMID 29126285, 20610535, 27924024, 17202159, 22900683
- IGF1 (insulin like growth factor 1): chromatin immunoprecipitation assay, electrophoretic mobility shift assay, inferred by curator [GTRD, HTRI, ReMap]; PMID 27924024, 17363459, 29126285, 22900683
- IGF1R: chromatin immunoprecipitation array, chromatin immunoprecipitation assay, inferred by curator [GTRD, HTRI, ReMap, TRRUST]; PMID 29126285, 20610535, 17202144, 27924024, 15033751, 29087512 and 1 more
- IGFBP3: chromatin immunoprecipitation array, chromatin immunoprecipitation assay, inferred by curator [GTRD, HTRI, IntAct_via_DoRothEA, ReMap, TRRUST]; PMID 29126285, 20610535, 24234451, 23518348, 27924024, 29087512 and 2 more
- IGFBP5: chromatin immunoprecipitation array, chromatin immunoprecipitation assay, inferred by curator [GTRD, HTRI, ReMap, TRED]; PMID 29126285, 20610535, 27924024, 17202159, 22900683
- IGHG1 (immunoglobulin heavy constant gamma 1 (G1m marker)): inferred by curator [DoRothEA]; PMID 31340985, 17721441
- IL1R1: chromatin immunoprecipitation assay, inferred by curator [DoRothEA, GTRD, ReMap]; PMID 31340985, 29126285, 17721441, 27924024
- IL2: chromatin immunoprecipitation assay, inferred by curator [GTRD, ReMap, TRED]; PMID 29126285, 27924024, 17202159
- IL6: chromatin immunoprecipitation array, chromatin immunoprecipitation assay, inferred by curator [GTRD, HTRI, ReMap, TRED]; PMID 29126285, 20610535, 27924024, 17202159, 22900683
- IL6ST: chromatin immunoprecipitation array, chromatin immunoprecipitation assay, inferred by curator [GTRD, HTRI, ReMap, TRED]; PMID 29126285, 20610535, 27924024, 17202159, 22900683
- INS: chromatin immunoprecipitation assay, inferred by curator [ReMap, TRED]; PMID 29126285, 17202159
- IRAK2: chromatin immunoprecipitation array, chromatin immunoprecipitation assay, inferred by curator [GTRD, HTRI, ReMap, TRED]; PMID 29126285, 20610535, 27924024, 17202159, 22900683
- JUN: chromatin immunoprecipitation array, chromatin immunoprecipitation assay, inferred by curator [DoRothEA, GTRD, HTRI, ReMap, TFactS_via_DoRothea, TRED, TRRUST]; PMID 17721441, 20610535, 29126285, 20148354, 31340985, 22761861 and 5 more
- KAT5: chromatin immunoprecipitation assay, inferred by curator [GTRD, ReMap, TRED]; PMID 29126285, 27924024, 17202159
- KAT7: chromatin immunoprecipitation array, chromatin immunoprecipitation assay, inferred by curator [GTRD, HTRI, ReMap, TRED]; PMID 29126285, 20610535, 27924024, 17202159, 22900683
- KCNH2: chromatin immunoprecipitation assay, inferred by curator [DoRothEA, GTRD]; PMID 31340985, 17721441, 27924024
- KCNH4: chromatin immunoprecipitation assay, inferred by curator [GTRD, ReMap, TRED]; PMID 29126285, 27924024, 17202159
- KCNH8: chromatin immunoprecipitation assay, inferred by curator [GTRD, ReMap, TRED]; PMID 29126285, 27924024, 17202159
- KHSRP: chromatin immunoprecipitation assay, inferred by curator [GTRD, ReMap, TRED]; PMID 29126285, 27924024, 17202159
- KIAA1217: chromatin immunoprecipitation array, chromatin immunoprecipitation assay, inferred by curator [GTRD, HTRI, ReMap, TFactS_via_DoRothea]; PMID 17624924, 29126285, 20610535, 22761861, 27924024, 22900683
- KISS1: chromatin immunoprecipitation assay, inferred by curator [GTRD, ReMap, TRRUST]; PMID 29087512, 29126285, 27924024, 18331266
- KISS1R: chromatin immunoprecipitation assay, inferred by curator [GTRD, ReMap, TRRUST]; PMID 29087512, 29126285, 27924024, 18331266
- KLF5: chromatin immunoprecipitation array, chromatin immunoprecipitation assay, inferred by curator [GTRD, HTRI, ReMap, TRED, TRRUST]; PMID 19460858, 29126285, 20610535, 27924024, 17202159, 29087512 and 1 more
- KLK1: chromatin immunoprecipitation assay, inferred by curator [GTRD, ReMap, TRRUST]; PMID 29087512, 29126285, 27924024, 11532861
- KLK14: chromatin immunoprecipitation assay, inferred by curator [GTRD, ReMap, TRED]; PMID 29126285, 27924024, 17202159
- KLK15: chromatin immunoprecipitation assay, inferred by curator [GTRD, ReMap, TRED]; PMID 29126285, 27924024, 17202159
- KLK2 (kallikrein related peptidase 2): chromatin immunoprecipitation assay, inferred by curator [DoRothEA, GTRD, IntAct_via_DoRothEA, ReMap, TFactS_via_DoRothea, TRED, TRRUST]; PMID 20478527, 17721441, 7686046, 16751804, 20688158, 31340985 and 9 more
- KLK3 (kallikrein related peptidase 3): chromatin immunoprecipitation assay, electrophoretic mobility shift assay, inferred by curator [DoRothEA, GTRD, HTRI, IntAct_via_DoRothEA, KEGG_via_DoRothEA, ReMap, TFactS_via_DoRothea, TRED, TRRUST]; PMID 12376473, 11238180, 12651911, 17721441, 17094454, 11867260 and 63 more
- KLK4 (kallikrein related peptidase 4): chromatin immunoprecipitation assay, inferred by curator [DoRothEA, GTRD, TFactS_via_DoRothea, TRRUST]; PMID 10077646, 17721441, 31340985, 22761861, 27924024, 29087512 and 1 more
- KLKB1: chromatin immunoprecipitation assay, inferred by curator [GTRD, TRED, TRRUST]; PMID 12376473, 11238180, 12651911, 17094454, 16425097, 21981678 and 42 more
- KRT18: chromatin immunoprecipitation assay, inferred by curator [DoRothEA, GTRD, ReMap, TFactS_via_DoRothea]; PMID 29126285, 17721441, 11867260, 31340985, 22761861, 27924024
- KRT19: chromatin immunoprecipitation assay, inferred by curator [GTRD, ReMap, TRED]; PMID 29126285, 27924024, 17202159
- KRT8: chromatin immunoprecipitation assay, inferred by curator [DoRothEA, GTRD, ReMap]; PMID 31340985, 29126285, 17721441, 27924024
- LCP1: chromatin immunoprecipitation assay, inferred by curator [GTRD, ReMap, TRED]; PMID 29126285, 27924024, 17202159
- LHB: chromatin immunoprecipitation array, chromatin immunoprecipitation assay, inferred by curator [GTRD, HTRI, ReMap, TFactS_via_DoRothea]; PMID 29126285, 20610535, 11518799, 22761861, 27924024, 22900683
- LIFR: chromatin immunoprecipitation array, chromatin immunoprecipitation assay, inferred by curator [DoRothEA, GTRD, HTRI, ReMap]; PMID 17721441, 20610535, 29126285, 31340985, 27924024, 22900683
- LIPA: chromatin immunoprecipitation assay, inferred by curator [GTRD, ReMap, TRED]; PMID 29126285, 27924024, 17202159
- LIPE: chromatin immunoprecipitation assay, inferred by curator [GTRD, ReMap, TRED]; PMID 29126285, 27924024, 17202159
- LPL: chromatin immunoprecipitation assay, inferred by curator [GTRD, TRED]; PMID 27924024, 17202159
- MAP4K2: chromatin immunoprecipitation assay, inferred by curator [GTRD, ReMap, TRED]; PMID 29126285, 27924024, 17202159
- MBD4: chromatin immunoprecipitation array, chromatin immunoprecipitation assay, inferred by curator [GTRD, HTRI, ReMap, TRRUST]; PMID 29126285, 20610535, 17483314, 27924024, 29087512, 22900683
- MED1: chromatin immunoprecipitation assay, inferred by curator [GTRD, ReMap, TRED, TRRUST]; PMID 29126285, 17483314, 27924024, 17202159, 29087512
- MID1: chromatin immunoprecipitation array, chromatin immunoprecipitation assay, inferred by curator [GTRD, HTRI, ReMap, TRRUST]; PMID 29126285, 24913494, 20610535, 27924024, 29087512, 22900683
- MIF: chromatin immunoprecipitation assay, inferred by curator [GTRD, TRED]; PMID 27924024, 17202159
- MME: chromatin immunoprecipitation array, chromatin immunoprecipitation assay, inferred by curator [GTRD, HTRI, IntAct_via_DoRothEA, ReMap]; PMID 29126285, 20610535, 24234451, 23518348, 27924024, 22900683
- MMP13: chromatin immunoprecipitation assay, inferred by curator [DoRothEA, GTRD, ReMap]; PMID 31340985, 29126285, 17721441, 27924024
- MMP2: chromatin immunoprecipitation array, chromatin immunoprecipitation assay, electrophoretic mobility shift assay, inferred by curator [GTRD, HTRI, ReMap]; PMID 29126285, 16888681, 20610535, 27924024, 22900683
- MMP9: inferred by curator [TRED]; PMID 17202159
- MPG: chromatin immunoprecipitation assay, inferred by curator [GTRD, ReMap, TRRUST]; PMID 29126285, 29087512, 24913494, 27924024
- MRPS27: chromatin immunoprecipitation array, chromatin immunoprecipitation assay, inferred by curator [DoRothEA, GTRD, HTRI, ReMap]; PMID 17721441, 20610535, 29126285, 31340985, 27924024, 22900683
- MT1X: chromatin immunoprecipitation assay, inferred by curator [GTRD, IntAct_via_DoRothEA, ReMap]; PMID 23518348, 29126285, 27924024, 24234451
- MT2A: chromatin immunoprecipitation array, chromatin immunoprecipitation assay, inferred by curator [DoRothEA, GTRD, HTRI, ReMap]; PMID 17721441, 20610535, 29126285, 31340985, 27924024, 22900683
- MUC1: chromatin immunoprecipitation assay, inferred by curator [GTRD, ReMap, TRED, TRRUST]; PMID 29126285, 21308711, 27924024, 17202159, 29087512
- MUC4: chromatin immunoprecipitation assay, inferred by curator [GTRD, TRED]; PMID 27924024, 17202159
- MUC5AC: chromatin immunoprecipitation assay, inferred by curator [GTRD, ReMap, TRED]; PMID 29126285, 27924024, 17202159
- MYB: chromatin immunoprecipitation array, chromatin immunoprecipitation assay, inferred by curator [GTRD, HTRI, ReMap, TRED]; PMID 29126285, 20610535, 27924024, 17202159, 22900683
- MYC: chromatin immunoprecipitation array, chromatin immunoprecipitation assay, inferred by curator [FANTOM4_via_DoRothEA, GTRD, HTRI, ReMap, TRED, TRRUST]; PMID 29126285, 20610535, 10551783, 24512546, 20211142, 12799378 and 4 more
- MYCN: chromatin immunoprecipitation assay, inferred by curator [GTRD, ReMap, TRED]; PMID 29126285, 27924024, 17202159
- MYH6: chromatin immunoprecipitation assay, inferred by curator [ReMap, TRED]; PMID 29126285, 17202159
- NAT1: chromatin immunoprecipitation assay, inferred by curator [GTRD, ReMap, TRRUST]; PMID 29087512, 17210686, 29126285, 27924024
- NCOA1: chromatin immunoprecipitation array, chromatin immunoprecipitation assay, inferred by curator [GTRD, HTRI, ReMap, TRED]; PMID 29126285, 20610535, 27924024, 17202159, 22900683
- NCOA2: chromatin immunoprecipitation array, chromatin immunoprecipitation assay, inferred by curator [GTRD, HTRI, ReMap, TFactS_via_DoRothea, TRED]; PMID 29126285, 20610535, 22761861, 27924024, 17079484, 17202159 and 1 more
- NCOA3: chromatin immunoprecipitation array, chromatin immunoprecipitation assay, inferred by curator [GTRD, HTRI, ReMap, TRED]; PMID 29126285, 20610535, 27924024, 17202159, 22900683
- NCOA4: chromatin immunoprecipitation assay, inferred by curator [GTRD, ReMap, TRED]; PMID 29126285, 27924024, 17202159
- NCOA6: chromatin immunoprecipitation array, chromatin immunoprecipitation assay, inferred by curator [GTRD, HTRI, ReMap, TRED]; PMID 29126285, 20610535, 27924024, 17202159, 22900683
- NCOR1: chromatin immunoprecipitation array, chromatin immunoprecipitation assay, inferred by curator [GTRD, HTRI, TRED]; PMID 17202159, 27924024, 22900683, 20610535
- NCOR2: chromatin immunoprecipitation array, chromatin immunoprecipitation assay, inferred by curator [GTRD, HTRI, ReMap, TRED]; PMID 29126285, 20610535, 27924024, 17202159, 22900683
- NDRG1: chromatin immunoprecipitation assay, inferred by curator [GTRD, IntAct_via_DoRothEA, ReMap, TRRUST]; PMID 20478527, 29126285, 24234451, 27728805, 17075604, 23518348 and 2 more
- NEDD9: chromatin immunoprecipitation array, chromatin immunoprecipitation assay, inferred by curator [GTRD, HTRI, TRED]; PMID 17202159, 27924024, 22900683, 20610535
- NFKB1: chromatin immunoprecipitation array, chromatin immunoprecipitation assay, inferred by curator [GTRD, HTRI, ReMap, TRRUST]; PMID 29126285, 20610535, 18386814, 15517885, 27924024, 29087512 and 1 more
- NFKBIA: chromatin immunoprecipitation array, chromatin immunoprecipitation assay, inferred by curator [GTRD, HTRI, ReMap, TRED]; PMID 29126285, 20610535, 27924024, 17202159, 22900683
- NKX2-1: chromatin immunoprecipitation assay, inferred by curator [GTRD, ReMap, TRED]; PMID 29126285, 27924024, 17202159
- NKX3-1 (NK3 homeobox 1): chromatin immunoprecipitation assay, inferred by curator [GTRD, IntAct_via_DoRothEA, ReMap, TRRUST]; PMID 11238180, 29126285, 24234451, 23518348, 27924024, 16697957 and 2 more
- NLGN4X: chromatin immunoprecipitation array, chromatin immunoprecipitation assay, inferred by curator [DoRothEA, GTRD, HTRI, ReMap]; PMID 17721441, 20610535, 29126285, 31340985, 27924024, 22900683
- NME7: chromatin immunoprecipitation array, chromatin immunoprecipitation assay, inferred by curator [DoRothEA, GTRD, HTRI, ReMap]; PMID 17721441, 20610535, 29126285, 31340985, 27924024, 22900683
- NOL3: chromatin immunoprecipitation assay, inferred by curator [GTRD, ReMap, TRED]; PMID 29126285, 27924024, 17202159
- NOX1: inferred by curator [TRED]; PMID 17202159
- NPAT: chromatin immunoprecipitation assay, inferred by curator [DoRothEA, GTRD, ReMap]; PMID 31340985, 29126285, 17721441, 27924024
- NPEPPS: chromatin immunoprecipitation array, chromatin immunoprecipitation assay, inferred by curator [DoRothEA, GTRD, HTRI, TRRUST]; PMID 24937452, 20610535, 31340985, 27924024, 24931201, 29087512 and 1 more
- NR1D1: chromatin immunoprecipitation array, chromatin immunoprecipitation assay, inferred by curator [GTRD, HTRI, ReMap, TRED]; PMID 29126285, 20610535, 27924024, 17202159, 22900683
- NR1H3: chromatin immunoprecipitation assay, inferred by curator [GTRD, TRED]; PMID 27924024, 17202159
- NRAS: chromatin immunoprecipitation assay, inferred by curator [GTRD, ReMap, TRRUST]; PMID 16281084, 29087512, 29126285, 27924024
- NRIP1: chromatin immunoprecipitation assay, inferred by curator [GTRD, ReMap, TRED]; PMID 29126285, 27924024, 17202159
- NUDT6 (nudix hydrolase 6): chromatin immunoprecipitation array, chromatin immunoprecipitation assay, inferred by curator [GTRD, HTRI, ReMap, TRED]; PMID 29126285, 20610535, 27924024, 17202159, 22900683
- NUP214: chromatin immunoprecipitation array, chromatin immunoprecipitation assay, inferred by curator [DoRothEA, GTRD, HTRI, ReMap]; PMID 17721441, 20610535, 29126285, 31340985, 27924024, 22900683
- OAT: chromatin immunoprecipitation assay, inferred by curator [GTRD, ReMap, TFactS_via_DoRothea]; PMID 17553165, 22761861, 29126285, 27924024
- ORM1: chromatin immunoprecipitation assay, inferred by curator [DoRothEA, GTRD]; PMID 31340985, 24931201, 27924024
- ORM2 (orosomucoid 2): chromatin immunoprecipitation assay, inferred by curator [DoRothEA, GTRD, ReMap]; PMID 31340985, 24931201, 29126285, 27924024
- PC: chromatin immunoprecipitation array, chromatin immunoprecipitation assay, inferred by curator [GTRD, HTRI, ReMap, TRRUST]; PMID 29126285, 20610535, 18497079, 27924024, 29087512, 22900683
- PCK1 (phosphoenolpyruvate carboxykinase 1): chromatin immunoprecipitation assay, inferred by curator [GTRD, ReMap, TRED]; PMID 29126285, 27924024, 17202159
- PDE9A: chromatin immunoprecipitation array, chromatin immunoprecipitation assay, inferred by curator [GTRD, HTRI, IntAct_via_DoRothEA, ReMap]; PMID 29126285, 20610535, 24234451, 23518348, 27924024, 22900683
- PDHA1: chromatin immunoprecipitation assay, inferred by curator [GTRD, ReMap, TRED]; PMID 29126285, 27924024, 17202159
- PEBP1 (phosphatidylethanolamine binding protein 1): chromatin immunoprecipitation assay, inferred by curator [GTRD, ReMap, TRRUST]; PMID 23095933, 29087512, 29126285, 27924024
- PEX6: chromatin immunoprecipitation assay, inferred by curator [DoRothEA, GTRD, ReMap]; PMID 31340985, 29126285, 17721441, 27924024
- PGC: chromatin immunoprecipitation assay, inferred by curator [DoRothEA, GTRD, IntAct_via_DoRothEA, ReMap, TFactS_via_DoRothea, TRED]; PMID 17721441, 23260764, 24234451, 29126285, 31340985, 22761861 and 3 more
- PIGR: inferred by curator [TRED, TRRUST]; PMID 17202159, 29087512, 11171058
- PIN1 (peptidylprolyl cis/trans isomerase, NIMA-interacting 1): chromatin immunoprecipitation assay, inferred by curator [DoRothEA, GTRD, ReMap]; PMID 31340985, 29126285, 17721441, 27924024
- PIP: chromatin immunoprecipitation assay, inferred by curator [GTRD, ReMap, TRRUST]; PMID 29087512, 29126285, 27924024, 21809344
- PKD1: chromatin immunoprecipitation assay, inferred by curator [GTRD, ReMap, TRED]; PMID 29126285, 27924024, 17202159
- PLAAT4: chromatin immunoprecipitation assay, inferred by curator [GTRD, ReMap, TRED]; PMID 29126285, 27924024, 17202159
- PLAG1: chromatin immunoprecipitation assay, inferred by curator [FANTOM4_via_DoRothEA, GTRD, ReMap]; PMID 29126285, 15691881, 27924024, 20211142
- PLAT: chromatin immunoprecipitation array, chromatin immunoprecipitation assay, inferred by curator [GTRD, HTRI, ReMap, TRED]; PMID 29126285, 20610535, 27924024, 17202159, 22900683
- PLAU: chromatin immunoprecipitation array, chromatin immunoprecipitation assay, inferred by curator [GTRD, HTRI, ReMap, TRED]; PMID 29126285, 20610535, 27924024, 17202159, 22900683

Transcription factor: AR (androgen receptor)
